Organism: Rattus norvegicus
Source: miRDB v6.0
Method: targets predicted by MirTarget, scored from 50 to 100; a score above 80 is most likely real

Predicted targets, score 80 to 90 (20):
Bmpr2 Cspp1 Ctbp2 Dmac2l Dmrta1 Irf4 Mab21l1 Mthfd2l Mycn Naa50 Nexmif Ninj1 Nppb Pfn2 Rb1cc1 Scn1b Selenoi Slco1a1 Slco1a6 Tmem70

Predicted targets, score 90 to 100 (8):
- Cflar (CASP8 and FADD-like apoptosis regulator)
- Eaf2 (ELL associated factor 2)
- Fam3d (FAM3 metabolism regulating signaling molecule D)
- Slc25a24 (solute carrier family 25 member 24)
- Sp100 (SP100 nuclear body protein)
- Srp9 (signal recognition particle 9)
- Tmem176b (transmembrane protein 176B)
- Trmt2a (tRNA methyltransferase 2A)

microRNA: rno-miR-34a-3p
